# phosphatidylinositol kinase activity

Organism: Candida parapsilosis CDC317
Source: Gene Ontology annotations
Aspect: molecular function
Evidence codes: IEA electronic annotation

Catalysis of the reaction: ATP + a phosphatidylinositol = ADP + a phosphatidylinositol phosphate.

Genes annotated directly (2):
- MSS4 (1-phosphatidylinositol-4-phosphate 5-kinase): enables, IEA
- FAB1 (1-phosphatidylinositol-3-phosphate 5-kinase): enables, IEA

Identifier: GO:0052742
Synonyms: 1-phosphatidylinositol kinase activity
Parent terms: is a lipid kinase activity; is a phosphotransferase activity, alcohol group as acceptor
Child terms with annotated genes: 1-phosphatidylinositol-3-phosphate 4-kinase activity (1)
